PTPN2 (Homo sapiens): relations recorded in MSigDB transcription factor motif sets

PTPN2 has its expression controlled by ELK1; GABPA; GABPB2; NRF1; POU2F1; PTF1A; SP1; ZEB1.